# negative regulation of interleukin-27 production

Organism: Homo sapiens
Source: Gene Ontology annotations
Aspect: biological process
Evidence codes: IDA direct assay

Any process that stops, prevents, or reduces the frequency, rate, or extent of interleukin-27 production.

Genes annotated directly (1):
- MIR935 (microRNA 935): involved in, IDA PMID:30863112

Identifier: GO:0032711
Synonyms: down regulation of interleukin-27 production; down-regulation of interleukin-27 production; downregulation of interleukin-27 production; negative regulation of IL-27 production
Parent terms: is a negative regulation of cytokine production; is a regulation of interleukin-27 production
Regulates: negatively regulates interleukin-27 production
